Phenotype: Facial paralysis
Species: Homo sapiens
Database: Human Phenotype Ontology gene annotations
Description: Complete loss of ability to move facial muscles innervated by the facial nerve (i.e., the seventh cranial nerve).
Identifier: HP:0007209
Synonyms: Facial paresis
Parent terms: is a Cranial nerve compression; is a Paralysis; is a Weakness of facial musculature

Genes with this phenotype in their diseases (11):
- ATP1A2 (ATPase Na+/K+ transporting subunit alpha 2): Familial or sporadic hemiplegic migraine (ORPHA:569, occasional)
- CACNA1A (calcium voltage-gated channel subunit alpha1 A): Familial or sporadic hemiplegic migraine (ORPHA:569, occasional)
- CLCN7 (Cl-/H+ antiporter 7): autosomal dominant osteopetrosis 2 (OMIM:166600)
- COL4A1 (collagen type IV alpha 1 chain): brain small vessel disease 1 with or without ocular anomalies (OMIM:175780)
- MTRFR (mitochondrial translation release factor in rescue): combined oxidative phosphorylation defect type 7 (OMIM:613559, 2/3)
- NFU1 (NFU1 iron-sulfur cluster scaffold): multiple mitochondrial dysfunctions syndrome 1 (OMIM:605711, 1/1)
- PRRT2 (proline rich transmembrane protein 2): Familial or sporadic hemiplegic migraine (ORPHA:569, occasional)
- SCN1A (sodium voltage-gated channel alpha subunit 1): Familial or sporadic hemiplegic migraine (ORPHA:569, occasional)
- SH3TC2 (SH3 domain and tetratricopeptide repeats 2): Charcot-Marie-Tooth disease type 4C (ORPHA:99949, occasional)
- TCIRG1 (T cell immune regulator 1, ATPase H+ transporting V0 subunit a3): autosomal recessive osteopetrosis 1 (OMIM:259700)
- TNFSF11 (TNF superfamily member 11): autosomal recessive osteopetrosis 2 (OMIM:259710)
